PMC3921136-CIN-13-2014-021-s001.pdf-200-TEK TEK
Homo sapiens, Enrichr library Rummagene kinases

Study: PMC3921136
Set type: gene sets mined from supplementary tables of open-access papers
Resource: https://rummagene.com/

Genes (70):
- TFPT (TCF3 fusion partner)
- TEX11 (testis expressed 11)
- TEX101 (testis expressed 101)
- TGFBI (transforming growth factor beta induced)
- TGIF1 (TGFB induced factor homeobox 1)
- TFPI2 (tissue factor pathway inhibitor 2)
- TFAP4 (transcription factor AP-4)
- TNS2 (tensin 2)
- TFDP3 (transcription factor Dp family member 3)
- TFAP2D (transcription factor AP-2 delta)
- TEX28 (testis expressed 28)
- TFR2 (transferrin receptor 2)
- TGIF2LY (TGFB induced factor homeobox 2 like Y-linked)
- TGM1 (transglutaminase 1)
- TGFA (transforming growth factor alpha)
- TFAP2C (transcription factor AP-2 gamma)
- TEX261 (testis expressed 261)
- TEX12 (testis expressed 12)
- TGFB1 (transforming growth factor beta 1)
- TFB2M (transcription factor B2, mitochondrial)
- TG (thyroglobulin)
- TFAM (transcription factor A, mitochondrial)
- TGFBR3 (transforming growth factor beta receptor 3)
- TEKT2 (tektin 2)
- TERF1 (telomeric repeat binding factor 1)
- TGDS (TDP-glucose 4,6-dehydratase)
- TERF2IP (TERF2 interacting protein)
- TESK2 (testis associated actin remodelling kinase 2)
- TFRC (transferrin receptor)
- TGM3 (transglutaminase 3)
- TGM2 (transglutaminase 2)
- TEKT4 (tektin 4)
- TGM4 (transglutaminase 4)
- TGFBR1 (transforming growth factor beta receptor 1)
- TFF3 (trefoil factor 3)
- TEK (TEK receptor tyrosine kinase)
- TF (transferrin)
- TFF2 (trefoil factor 2)
- TFAP2A (transcription factor AP-2 alpha)
- TFEB (transcription factor EB)
- TGM7 (transglutaminase 7)
- TESC (tescalcin)
- TFE3 (transcription factor binding to IGHM enhancer 3)
- TGFB1I1 (transforming growth factor beta 1 induced transcript 1)
- TEP1 (telomerase associated protein 1)
- TGFB3 (transforming growth factor beta 3)
- TFDP2 (transcription factor Dp-2)
- TFDP1 (transcription factor Dp-1)
- TGIF2LX (TGFB induced factor homeobox 2 like X-linked)
- TELO2 (telomere maintenance 2)
- TEX13B (testis expressed 13B)
- TEX2 (testis expressed 2)
- TERF2 (telomeric repeat binding factor 2)
- TEX10 (testis expressed 10)
- TFPI (tissue factor pathway inhibitor)
- TGOLN2 (trans-golgi network protein 2)
- TGIF2 (TGFB induced factor homeobox 2)
- TFAP2B (transcription factor AP-2 beta)
- TFG (trafficking from ER to golgi regulator)
- TGFBR2 (transforming growth factor beta receptor 2)
- TERT (telomerase reverse transcriptase)
- TEX264 (testis expressed 264, ER-phagy receptor)
- TFF1 (trefoil factor 1)
- TESK1 (testis associated actin remodelling kinase 1)
- TFCP2L1 (transcription factor CP2 like 1)
- TGFBRAP1 (transforming growth factor beta receptor associated protein 1)
- TEX14 (testis expressed 14, intercellular bridge forming factor)
- TGFB2 (transforming growth factor beta 2)
- TFIP11 (tuftelin interacting protein 11)
- TEKT1 (tektin 1)
